Set: organelle organization
Species: Homo sapiens
Database: Harmonizome dataset GO Biological Process Annotations 2025
Description: A process that is carried out at the cellular level which results in the assembly, arrangement of constituent parts, or disassembly of an organelle within a cell. An organelle is an organized structure of distinctive morphology and function. Includes the nucleus, mitochondria, plastids, vacuoles, vesicles, ribosomes and the cytoskeleton. Excludes the plasma membrane. (Gene Ontology, GO_0006996)
Link: http://amigo.geneontology.org/amigo/term/GO:0006996
Set type: biological process
Association: gene-biological process associations from curated gene annotations
Measurement: association by literature curation

Genes (438):
ZW10, NDP, RANBP10, TPM1, WTIP, FNBP1L, CFAP61, CDC42, SUPV3L1, NEDD9, KRT25, LETM2, TMED2, DIAPH3, YME1L1, EPS15, VPS13C, MTMR4, SPTBN5, MAPKAP1, COG7, ABCD2, COG5, ABCA3, PHB2,
LYSMD3, ZNF135, ATAD3A, KIFAP3, JAGN1, CSNK1A1, BNIP1, VPS4A, CFAP410, TSPO2, CLASP2, CEP78, PINK1, GOLGA6B, GOLGA8Q, LNPK, PPIA, CCL11, RAB6B, GOLGA6D, BANF1, KIF5C, FAM161B, CAV1, HTRA2,
WASF3, UBXN2B, UBXN2A, GORASP1, RNF112, GOLGA8H, ATP8B2, TMED6, RAB1B, COG6, MICAL2, SYNE1, CCL3, MYO18A, ARFGEF1, AUP1, RAB30, HSD17B10, MTX1, NUBPL, CENPW, RAB34, ATXN7, MAST3, CNTNAP1,
STX17, VPS13B, PHIP, YTHDF2, DYNC2H1, MICAL1, LONP2, VPS11, RAB43, PEX3, SLC25A33, PEX6, GOLGA6C, HACE1, IRAG2, ARHGAP21, COG1, ABCD3, LRRK2, SNUPN, NANOS3, CYP26C1, PEX7, ATP7A, CDC42BPB,
CSNK1D, TNFAIP3, GABPB1, STOML2, KAT6A, VMP1, CIDEC, PI4K2B, DYM, MICAL3, PACSIN3, MYC, ATL3, GOLGA8N, TTC29, RHOU, ZNF501, SYT1, BCL11B, TDRKH, SIPA1, GOLGA8R, PRKD1, TMED3, CHMP1A,
SEC23IP, SLC6A4, BCS1L, AJUBA, PLEKHM2, LIG4, PEX10, ZMYM3, MARK4, CHCHD10, ABCD4, WASL, ATL2, SH3KBP1, CCL24, CHMP1B, RAB31, RAB18, RAB3GAP1, MAST2, DES, PRKCI, LARP4, AKR1B10, SLC25A36,
PLD6, SYNE3, CXADR, KIF9, AFG1L, YTHDF3, PIKFYVE, STX4, ARHGAP4, CNN2, PRPF40A, ROPN1B, DST, GAK, RTN4, GOLGA8S, NUMA1, YTHDF1, FMNL3, BRWD1, RAB38, ARHGEF7, MLST8, CCDC32, OPTN,
TMEM11, FITM2, PEX2, BLZF1, SEC16A, AGTPBP1, MYH14, DNM1L, DMTN, CHMP5, WDPCP, MSTO1, KIF4A, GOLGA2, TDRD7, KRT13, PI4K2A, KIF3A, CAMSAP1, ADCK1, NAA25, BRWD3, PPID, PDCD6IP, CECR2,
TRAPPC11, GOLGA8O, PTCD2, GORASP2, SIRT4, FGD1, NOA1, RANBP9, TMED7, SEC31B, TNIK, CLASP1, PNPLA3, KIF25, FGD5, ARHGAP10, NHERF1, CEP55, FGD3, CAV2, VPS18, FMNL2, LONP1, PRR5, SIRT5,
ZRANB1, PPARGC1A, GOLGA8T, DIAPH1, TBC1D20, PRKD2, GARIN4, SAR1B, NSFL1C, FANCG, GOLGA8J, RB1, SH3BGRL3, CHMP4B, LIMD1, GOLGA8M, EIF2AK3, PARK7, USP6NL, MAPK15, PDZD8, SIPA1L3, TDRD1, NPLOC4, KRT76,
PID1, GOLGA8K, RAB1A, PEX16, PCLO, OBSL1, ATP8B4, PEX11B, ROPN1, GSK3B, FAF2, PEX12, CHMP7, LETM1, MAST4, LETMD1, DPYSL2, TOPBP1, KRT16, RAB14, ARC, MTX3, ATAD3B, TTC17, HAT1,
PRKN, GMNN, GOLPH3, CUL7, COG8, MIEF2, TMED10, RICTOR, ZFP69B, TMED9, CLUH, VPS51, KLHL20, MNS1, RAB29, CEP89, VPS72, PITPNB, VAPB, GOLGA6A, CENPT, THY1, SEC31A, WASF1, CIP2A,
PALLD, PEX11A, DRC9, PLAAT1, MCOLN1, WDR73, BAG5, ARMC2, CHMP2A, FBXW8, NAA10, ODF2, ZMYM4, NCKIPSD, MTX2, SH3D19, CCL2, BUB1B-PAK6, ATP8B3, RNF103-CHMP3, FGD2, COG3, SORT1, TOR1AIP2, SEMA6A,
MTM1, RAB32, TJAP1, TERT, FAM174B, CAPZB, SURF4, RAB2B, HUWE1, PRDX3, FGD6, MTOR, RAB7A, CHMP4C, CSPG5, ZMYM6, GOLGA8B, PYROXD2, CATIP, GOLGA8A, TDRD5, MTFR2, CFAP126, PHB1, ATP8B1,
DYRK3, BANF2, PEX14, PLAAT3, TDRD6, STRIP2, BIN1, ABI2, CCL7, ARAP3, REEP5, POTEF, CHCHD2, CHMP6, SNX10, VAPA, HAX1, TMED4, COG2, DOP1B, REEP6, ANK1, PACSIN1, CCL13, KISS1,
MED12, PLD2, GOLPH3L, DNAJA3, PEX19, KRT4, FITM1, CHMP2B, MDK, TRAPPC8, PRM2, MFF, SNX11, LMAN1, FGD4, TMED1, TMCC1, STX7, APOE, SAR1A, PARP1, TOR1B, PTGES2, PACSIN2, COG4,
FIS1, PLEKHF1, NIPSNAP2, MTFR1, MREG, VPS4B, ZFYVE16, SMPD4, TRIP11, TSGA10IP, TANGO2, RHOT2, RAB2A, GBA1, MIA3, SEC16B, GOLGB1, WDR81, ATAD3C, PLIN5, PNPT1, LRIG3, BSCL2, MARK1, ABCD1,
TMEM135, FAM161A, STRIP1, PXDNL, ZNF260, PAK4, CDCA8, SPTSSB, RAB8A, RHOT1, VPS13D, SEC61A1, TRAPPC12
